cupric ion binding
Macaca mulatta, Gene Ontology annotations

Binding to a cupric ion, copper(2+).

Identifier: GO:1903135
Synonyms: copper(2+)binding; Cu(2+) binding; Cu(II) binding
Parent terms: is a copper ion binding
Aspect: molecular function
Evidence codes: IEA electronic annotation

Genes annotated directly (3):
- PRNP (prion protein): enables, IEA
- PARK7 (Parkinsonism associated deglycase): enables, IEA
- SUMF1 (sulfatase modifying factor 1): enables, IEA
